Organism: Homo sapiens
Source: Harmonizome dataset CCLE Cell Line Gene CNV Profiles
Set type: cell line
Association: gene-cell line associations by copy number variation of gene across cell lines
Measurement: copy number variation by microarray

High copy number (647):
BTBD9, TSG1, ASF1A, MIR548B, MCM9, FAM184A, LOC285762, MAN1A1, METTL24, CDK19, DDO, AMD1, SLC22A16, CCDC162P, CD164, WASF1, CDC40, GPR6, BRD7P3, LRFN2, DNAH8, SAYSD1, KCNK5, GLP1R, LOC100131047,
PRPH2, ATP6V0CP3, TBCC, GLO1, ADCY10P1, DAAM2, LINC00951, UNC5CL, NFYA, TREML1, OARD1, APOBEC2, TSPO2, MOCS1, TDRG1, UBR2, KCNK17, KCNK16, ZBTB24, SMPD2, MICAL1, PPIL6, GRIK2, RPL7L1, BICRAL,
PEX39, MCHR2-AS1, COQ3, TSTD3P, PNISR, FAXC, USP45, PRDM13, OPRM1, NDUFAF4, GPR63, FHL5, UFL1, MANEA, EPHA7, HDAC2, HS3ST5, MIR2113, MMS22L, KLHL32, IPCEF1, CNKSR3, POU3F2, FBXL4, NUS1,
GJA1, LINC00222, SESN1, CEP57L1, ARMC2, LOC100287632, RFPL4B, GSTM2P1, SCAF8, RPF2, GTF3C6, SCML4, SNX3, FOXO3, LIN28B-AS1, POPDC1, POPDC1-AS1, POPDC3, LIN28B, IYD, HACE1, HSF2, RAB32, EPM2A, FBXO30,
PLN, LOC100507557, SHPRH, CEP85L, KIF6, FOXP4, TREML2, MIR4641, NCR2, TREML4, TREML3P, TREML5P, TREM1, TREM2, FIG4, LINC02880, TMEM242, PPP1R14C, RAET1K, ULBP1, ULBP2, RAET1E-AS1, RAET1L, RAET1G, RAET1E,
ULBP3, SOD2, WTAP, CCNC, CLDN20, FUT9, MAS1, AIRN, IGF2R, LOC729603, SLC22A1, SIM1, KATNA1, LRP11, ZC3H12D, SUMO4, PPIL4, NUP43, LOC100128176, UST, ZBTB2, DCPH1, VIP, MYCT1, PCMT1,
RGS17, MTRF1L, FBXO5, AKAP12, MTHFD1L, FRK, TPI1P3, COL10A1, DSE, TRAPPC3L, CALHM4, TSPYL4, CALHM5, CALHM6, RSPH4A, TSPYL1, RWDD1, KPNA5, FAM162B, ZUP1, GPRC6A, RFX6, VGLL2, MDFI, ROS1,
SLC35F1, NR2E1, GOPC, DCBLD1, TBC1D32, MIR4466, TAGAP, REV3L, SLC16A10, SLC60A2, LAMA4, CCN6, TUBE1, FAM229B, AFG1L, SOBP, MTRES1, PDSS2, PANX1, PREP, CRYBG1, SERINC1, PRDM1, ATG5, QRSL1,
TRERF1, AK9, TRAF3IP2, TRAF3IP2-AS1, MCHR2, PGC, TFEB, TFB1M, RTN4IP1, GTF2H5, SYNJ2-IT1, SERAC1, MIR3692, ACAT2, LOC100129518, RSPH3, SNORA29, SNORA20, TCP1, MRPL18, EZR, OSTCP1, MIR3918, LINC02901, DYNLT1,
SYTL3, TULP4, PNLDC1, TAB2, RMND1, SYNE1, NT5DC1, L3MBTL3, SEC63, OSTM1, GINM1, TAAR2, TAAR1, TAAR3P, ARID1B, FNDC1, KIAA0408, MTCL3, FYN, SNX9, SYNJ2, CLVS2, SMPDL3A, FABP7, CDC73,
BEND3, EPB41L2, SMLR1, AKAP7, LINC01013, ARG1, CCN2, CTAGE9, MED23, OR2A4, ENPP3, AFDN-DT, ADAT2, GRM1, LOC100422737, GUCA1A, C6orf132, MRPS10, GUCA1B, LINC01558, TMEM244, LOC153910, HIVEP2, DEFB129, TOMM6,
PRICKLE4, FRS3, DEFB128, DEFB132, DEFB126, LINC00602, ZCCHC3, TRIB3, LINC00473, SOX12, TBXT, NOX3, DEFB127, NRSN2, C6orf118, RPS6KA2-IT1, MIR1913, SFT2D1, PRR18, LOC100289495, MPC1, PDE10A, DACT2, CLEC18C, CTNNA3,
LOC285740, HYMAI, SF3B5, LTV1, PLAGL1, STX11, ZC2HC1B, SAMD5, NMBR, CCDC170, THEMIS, TAAR5, TMEM200A, SAMD3, THBS2, CENPW, TRDN, C6orf58, ECHDC1, RSPO3, RNF146, HDDC2, RNF217-AS1, KATNBL1P6, VTA1,
ADGB, ADGRG6, STXBP5, ASCC3, PKIB, TAAR9, TAAR8, TAAR6, STX7, SMOC2, HEBP2, MIR3145, NHSL1, PBOV1, ARFGEF3, NHSL1-AS1, CCDC28A, LOC100507462, REPS1, ABRACL, CITED2, LOC645434, HECA, LOC100132735, SASH1,
ENPP1, PEX3, FUCA2, MIR3939, CEP43, RNASET2, SLC22A2, LPAL2, TXLNB, SLC22A3, TAF8, ARHGAP18, LINC01277, USP49, BYSL, MED20, SIRPD, CCND3, RBCK1, TCF15, SRXN1, CSNK2A1, SLC52A3, TBC1D20, SNORD101,
SLC18B1, RPS12, SNORA33, SNORD100, TIAM2, FKBP1A, SDCBP2-AS1, FKBP1A-SDCBP2, SDCBP2, SNPH, NSFL1C, SIRPB2, C20orf202, TMEM74B, PSMF1, FAM110A, ANGPT4, PHACTR2, LATS1, VNN1, RSPO4, VNN2, VNN3P, LINC00242, PHF10,
C6orf120, DYNLT2, LINC00574, ERMARD, WDR27, LOC643623, HEY2, TRMT11, TPD52L1, LAMA2, PTPRK, RNF217, STXBP5-AS1, ECT2L, TTLL2, GPR31, CCR6, UNC93A, PLG, TARP, CAHM, DKFZp451B082, PACRG-AS1, TMEM181, YY1AP1,
RAD21L1, IL20RA, NHEG1, SLC35D3, HINT3, TBP, PDCD2, PSMB1, SCRT2, LOC154449, DLL1, MIR4644, QKI, FAM120B, HGC6.3, MIR3668, FRMD1, PERP, AFDN, C20orf96, MIR4465, TCP10L2, MARCKS, MROCKI, TCP10L3,
UTRN, TBPL1, LINC01312, TCF21, LINC00326, KIF25, IFNGR1, OLIG3, IL22RA2, TNFAIP3, LOC100130476, PACRG, MAP3K4, AGPAT4-IT1, AGPAT4, SLC2A12, DEFB125, LINC01010, MAP7, MTFR2, BCLAF1, PDE7B, SGK1, HMGA1P7, MOXD1,
ALDH8A1, MIR3662, MAP3K5, THSD7B, ESR1, OPN5, ADGRF4, PEX7, SLC25A27, ENPP4, TDRD6, PLA2G7, ANKRD66, RUNX2, PTCHD4, CD2AP, TNFRSF21, ADGRF1, MIR586, ENPP5, CYP39A1, RCAN2, ADGRF2P, MEP1A, EYA4,
AHI1, MIR4647, NFKBIE, SLC35B2, TMEM151B, HSP90AB1, DRC5, MYB, MIR4642, MRPL14, SLC29A1, CLIC5, AHI1-DT, LINC03040, VEGFA, LINC01512, ADGRF5, SPATS1, GTPBP2, TMEM63B, CAPN11, AARS2, SIGLEC14, MRPS18A, TFAP2B,
TFAP2D, CDC5L, MAD2L1BP, RPS6KA2, CRISP2, CRISP3, PGK2, RHAG, NKAIN2, PLEKHG1, RSPH9, POLH, C6orf141, CNPY3, MRPL2, RRP36, PPP2R5D, PTCRA, MEA1, GNMT, CUL7, PEX6, KLHDC3, TJAP1, LRRC73,
DLK2, YIPF3, POLR1C, XPO5, ZNF318, SLC22A7, CRIP3, TTBK1, ABCC10, GLYATL3, DEFB113, CRISP1, DEFB114, DEFB133, DNPH1, SRF, CUL9, RPS16P5, PRKN, DEFB110, DEFB112, PTK7, MIR5685, ELOVL5, ENTPD6,
SUPT3H, MIR1278, GLRX2, SYNDIG1, KLC4, ZDHHC14, GSTA4, GSTA3, CILK1, FBXO9, GSTA7P, FLJ33581, VSX1, ACSS1, LOC284798, GGTLC1, HGFAC, RO60, UCHL5, CST7, APMAP, KLHL31, PYGB, GSTA5, GCM1,
GSTA1, CST2, CST5, EFHC1, PAQR8, LOC730101, TRAM2, TMEM14A, LRRC1, MMUT, NCOR1P1, CST1, MIR133B, MIR206, IL17A, IL17F, MCM3, GCLC, MIR663AHG, MIR663A, TAS2R30, CST9, CST3, CST4, NANP,
B3GALT2, FAM182B, MLLT10P1, ABHD12, SERHL2, SIRPG, TAS2R42, LOC100289473, PKHD1, ZNF337, RGS12, PDYN, SIRPA, CENPQ, LINC01433, PRNP, ADRA1D, SCP2D1-AS1, SCP2D1, LOC100270804, LINC00652, NINL

Low copy number (75):
PRRG3, SERTM2, HS6ST2, INSYN2B, PRKAA1, ZNF124, ZNF790-AS1, C8orf34, DOCK2, MIR548H4, ZNF117, COL26A1, DEFB108B, IRF8, HCG9, GLRA4, FRMD7, LINC00226, ADAM9, TM9SF3, BIN1, CKMT1A, FBXO31, GPHN, ABCC8,
DNAH12, LOC150776, ATXN1, LOC100631378, PIK3AP1, TSPYL6, TRIO, ROBO2, SH3BP4, PALLD, NCALD, LDC1P, VAV2, LINC00221, FGF13, VIPR2, ACYP2, ADAM6, ADAMTS9, RMST, GPC5, ABLIM2, DAZ2, MAMLD1, TGIF2LY,
TSPY1, TTTY20, TSPY8, CD300C, FGF7P3, PSG5, KIF26B, FAM197Y2, FAM197Y5, ABCB5, TTTY5, RBMY2FP, CPNE4, GPHB5, DUBR, ARHGAP24, TSPY3, TSPY4, OR51A2, PCDH11Y, OR51A4, IL1RAPL2, TANC1, NDE1, ITPR1

Gene set: SUDHL8
cell line derived from haematopoietic_and_lymphoid_tissue (Cancer Cell Line Encyclopedia)
